Organism: Homo sapiens
Source: Probes & Drugs

Targets (16):
- GABRA5 (gamma-aminobutyric acid type A receptor subunit alpha5): biochemical pActivity 9.77
- GABRB3 (gamma-aminobutyric acid type A receptor subunit beta3): biochemical pActivity 9.77
- GABRE (gamma-aminobutyric acid type A receptor subunit epsilon): biochemical pActivity 9.77
- GABRP (gamma-aminobutyric acid type A receptor subunit pi): biochemical pActivity 9.77
- GABRA1 (gamma-aminobutyric acid type A receptor subunit alpha1): biochemical pActivity 9.77
- GABRD (gamma-aminobutyric acid type A receptor subunit delta): biochemical pActivity 9.77
- GABRA6 (gamma-aminobutyric acid type A receptor subunit alpha6): biochemical pActivity 9.77
- GABRA2 (gamma-aminobutyric acid type A receptor subunit alpha2): biochemical pActivity 9.77
- GABRG1 (gamma-aminobutyric acid type A receptor subunit gamma1): biochemical pActivity 9.77
- GABRB1 (gamma-aminobutyric acid type A receptor subunit beta1): biochemical pActivity 9.77
- GABRA3 (gamma-aminobutyric acid type A receptor subunit alpha3): biochemical pActivity 9.77
- GABRQ (gamma-aminobutyric acid type A receptor subunit theta): biochemical pActivity 9.77
- GABRA4 (gamma-aminobutyric acid type A receptor subunit alpha4): biochemical pActivity 9.77
- GABRG3 (gamma-aminobutyric acid type A receptor subunit gamma3): biochemical pActivity 9.77
- GABRG2 (gamma-aminobutyric acid type A receptor subunit gamma2): biochemical pActivity 9.77
- GABRB2 (gamma-aminobutyric acid type A receptor subunit beta2): biochemical pActivity 9.77

Compound: PD182837
